microRNA set: regulation of female gonad development (GO:2000194)
Species: Mus musculus
Database: miEAA, GO Annotations indirect mature

microRNAs (7):
mmu-miR-466d-5p mmu-miR-466k mmu-miR-34b-5p mmu-miR-466i-5p mmu-miR-466l-5p mmu-miR-96-3p mmu-miR-297a-5p
